non-syndromic X-linked intellectual disability 72
Drosophila melanogaster, Alliance of Genome Resources disease annotations

A non-syndromic X-linked intellectual disability that has material basis in hemizygous mutation in the RAB39B gene on chromosome Xq28.

Identifier: DOID:0112059
Synonyms: INTELLECTUAL DISABILITY, X-LINKED 72; MRX72; XLID72; X-linked intellectual developmental disorder 72; X-linked mental retardation 72
Parent terms: is a non-syndromic X-linked intellectual disability; is a X-linked recessive disease
Evidence codes: IEA electronic annotation

Associated genes (1):
- Rab39 (Rab39): implicated via orthology, IEA based on RAB39B (Hsa), Rab39b (Mmu)
